Cell type: Endothelial cell, Intestine, Colorectal Cancer
Species: Homo sapiens
Database: CellMarker 2.0
Cell Ontology: CL:0000115
Papers: Multiregion single-cell sequencing reveals the transcriptional landscape of the immune microenvironment of colorectal cancer. Clinical and translational medicine 2021 (PMID 33463049) | Immunogenomics of Colorectal Cancer Response to Checkpoint Blockade: Analysis of the KEYNOTE 177 Trial and Validation Cohorts. Gastroenterology 2021 (PMID 34197832) | Tumor bud-derived CCL5 recruits fibroblasts and promotes colorectal cancer progression via CCR5-SLC25A24 signaling. Journal of experimental & clinical cancer research : CR 2022 (PMID 35241150)
Tissue: Intestine
Condition: Colorectal Cancer

Marker genes (7):
- CD34 (CD34 molecule): experiment (PMID 34197832)
- ENG (endoglin): experiment (PMID 33463049)
- FLI1 (Fli-1 proto-oncogene, ETS transcription factor): experiment (PMID 35241150)
- GNG11 (G protein subunit gamma 11): experiment (PMID 33463049)
- PECAM1 (platelet and endothelial cell adhesion molecule 1): reported as CD31; experiment (PMID 34197832, 35241150)
- VE-cadherin: experiment (PMID 35241150)
- VEGFA (vascular endothelial growth factor A): experiment (PMID 35241150)
